Disease: pseudoachondroplasia
Species: Xenopus tropicalis
Database: Alliance of Genome Resources disease annotations
Description: An osteochondrodysplasia that has material basis in mutations in the COMP gene which results in short limb dwarfism.
Identifier: DOID:0080047
Synonyms: PSACH; pseudoachondroplastic dysplasia; pseudoachondroplastic spondyloepiphyseal dysplasia; pseudoachondroplastic spondyloepiphyseal dysplasia syndrome
Parent terms: is a autosomal dominant disease; is a osteochondrodysplasia; is a achondroplasia
Evidence codes: IEA electronic annotation

Associated genes (1):
- comp (cartilage oligomeric matrix protein): implicated via orthology, IEA based on COMP (Hsa), Comp (Mmu)
